Organism: Homo sapiens
Source: miEAA, NPInter mature

microRNAs (12):
- hsa-miR-34a-3p
- hsa-miR-301a-3p
- hsa-miR-106a-3p
- hsa-miR-409-5p
- hsa-miR-5688
- hsa-miR-34c-5p
- hsa-miR-93-3p
- hsa-miR-181b-3p
- hsa-miR-301b-3p
- hsa-miR-495-3p
- hsa-miR-129-5p
- hsa-miR-4262

microRNA set: RP11-363E7.4
